GO0006997 nucleus organization
Homo sapiens, miEAA, miRWalk GO mature

microRNAs (16):
- hsa-let-7b-5p
- hsa-miR-1-3p
- hsa-miR-124-3p
- hsa-miR-130b-3p
- hsa-miR-148b-3p
- hsa-miR-16-5p
- hsa-miR-17-5p
- hsa-miR-192-5p
- hsa-miR-19b-3p
- hsa-miR-26b-5p
- hsa-miR-335-5p
- hsa-miR-342-3p
- hsa-miR-423-3p
- hsa-miR-9-5p
- hsa-miR-92a-3p
- hsa-miR-93-5p
